Drugs and their targets in the Therapeutic Target Database (DSigDB)
Organism: Homo sapiens
Each line gives the genes, then the name.

antagonist of OPRM1; drug s of OPRM1 -> naloxone
inhibitor of OPRM1 -> Naltrexone semicarbazone
inhibitor of OPRM1 -> beta-Funaltrexamine
antagonist of OPRM1; inhibitor of OPRM1, OPRK1; drug s of OPRM1 -> CHEMBL300662
agonist of OPRM1; drug s of OPRM1 -> ALFENTANIL
drug s of OPRM1 -> Axelopran
agonist of OPRM1; drug s of OPRM1 -> REMIFENTANIL
inhibitor of OPRM1 -> CHEMBL213737
agonist of OPRM1; drug s of OPRM1 -> Levomethadyl acetate
agonist of OPRM1; drug s of OPRM1 -> oxymorphone
antagonist of OPRM1; drug s of OPRM1 -> Alvimopan
inhibitor of OPRM1, OPRD1 -> CHEMBL442577
inhibitor of OPRM1, OPRD1 -> CHEMBL409225
inhibitor of OPRM1, OPRD1 -> CHEMBL109390
agonist of OPRM1, OPRD1 -> Dimethylthiambutene
inhibitor of OPRM1, OPRK1 -> CHEMBL242967
antagonist of OPRM1, OPRK1; drug s of OPRM1, OPRK1 -> MLS002320748
inhibitor of OPRM1, OPRK1 -> MR-2034
inhibitor of OPRM1, OPRK1 -> KNT-63
inhibitor of OPRM1, OPRK1 -> CHEMBL385448
inhibitor of OPRM1, OPRK1 -> CHEMBL385048
inhibitor of OPRM1, OPRK1 -> Remitch
inhibitor of OPRM1, OPRK1 -> CHEMBL214040
inhibitor of OPRM1, OPRK1 -> Dynorphin(1-8)
inhibitor of OPRM1, OPRK1 -> DPDPE
inhibitor of OPRM1, OPRK1 -> CHEMBL310872
inhibitor of OPRM1, OPRK1 -> Mrz 2266 BS
inhibitor of OPRM1, OPRK1 -> CHEMBL211576
inhibitor of OPRM1, OPRK1 -> Nalbzoh
inhibitor of OPRM1, OPRK1 -> CHEMBL213228
inhibitor of OPRM1, OPRK1 -> KNT-62
inhibitor of OPRM1, OPRK1 -> U69593
inhibitor of OPRM1, OPRK1 -> CHEMBL312039
inhibitor of OPRM1, OPRK1, OPRD1 -> CHEMBL564538
inhibitor of OPRM1, OPRK1, OPRD1 -> CHEMBL147511
inhibitor of OPRM1, OPRK1, OPRD1 -> CHEMBL151872
inhibitor of OPRM1, OPRK1, OPRD1 -> CHEMBL373984
inhibitor of OPRM1, OPRK1, OPRD1 -> Dimepheptanol
inhibitor of OPRM1, OPRK1, OPRD1 -> CHEMBL242046
inhibitor of OPRM1, OPRK1, OPRD1 -> CHEMBL386272
